Organism: Homo sapiens
Source: Human Phenotype Ontology gene annotations

Genes with this phenotype in their diseases (2):
- CCN2 (cellular communication network factor 2): spondyloepimetaphyseal dysplasia, Li-Shao-Li type (OMIM:621099, 1/1)
- COL2A1 (collagen type II alpha 1 chain): Stickler syndrome type 1 (ORPHA:90653, frequent)

Phenotype: Abnormal vertebral epiphysis morphology
An anomaly of one or more epiphyses of one or more vertebrae.
Identifier: HP:0100734
Synonyms: Abnormal shape of the end part of the vertebra bone; Abnormality of the vertebral epiphyses; Abnormality of vertebral epiphysis morphology
Parent terms: is a Abnormal vertebral morphology; is a Abnormal epiphysis morphology
